Organism: Mus musculus
Source: Gene Ontology annotations
Aspect: biological process
Evidence codes: ISS sequence or structural similarity

Genes annotated directly: involved in, ISS (6):
Ddx11, Efhb, Gtf2f1, Itgb1bp1, Psme3ip1, Sympk

Further genes annotated to more specific terms (1):
Ptprf

GO term: negative regulation of protein binding
Any process that stops, prevents, or reduces the frequency, rate or extent of protein binding.
Identifier: GO:0032091
Synonyms: down regulation of protein binding; down-regulation of protein binding; downregulation of protein binding
Parent terms: is a regulation of protein binding; is a negative regulation of binding
Child terms with annotated genes: negative regulation of receptor binding (1)
